NEUROD1 (neuronal differentiation 1)
Homo sapiens, ChEA3 tissue library, innate immunity

Content: genes co-expressed with the factor in samples of this tissue

Co-expressed genes (300):
AC004386.4, EEF1A1P31, RP11-324H7.1, ANKS1B, PLAG1, SPATA17, SIX3, NAALADL2, AC006509.7, SCYL3, ARHGEF26, SRGAP1, RP11-24B13.2, EYA1, COL8A1, DPP6, ARID5B, CPEB1, DCD, FGF8, SHISA2, RP11-354K4.1, HEPACAM, CDH19, PLD5,
OSBPL6, RP11-229P13.2, NMD3, CTD-2062F14.2, SHH, SLC13A5, RNF152, RP11-38O23.4, MAB21L3, SLC24A2, RP5-928E24.4, SKINT1L, EXPH5, CNDP1, ZNF462, PRRT2, UBXN6, RPS3AP46, OR9Q1, ZBTB25, ZNF688, ANK3, GEMIN6, ERBB3, SLC4A1,
KAT7, CLDN11, SHOX, RIC8B, CEP41, AC008565.1, MARCKSL1P2, RP11-93O17.2, FAM107A, CDIN1, BMPR1B, Z97634.3, ZNF546, PCDHA5, CCNI2, MIX23, SPP2, TBC1D8B, CHST12, ZNF397, SLC3A1, SLC60A2P1, GJD2, NHSL1, ZC3H8,
CHST6, RIMS2, ASB3, ZNF280B, GOLGA6L2, FANCD2, RNF215, PDZD8, REXO1L1P, MGA, PGM5P2, PKP2, RP11-628J14.1, HNRNPA1P54, CRPPA, WDR43, KLHL30, RIT1, INPP5F, RP11-350O14.18, SLC35A3, ZNF285, SAG, RBM22P2, CCBE1,
LETM1, KB-1980E6.2, ATAD3C, PRKAR2A, LIX1, GDPGP1, MARVELD3, RAD54L2, RP11-325O24.5, FRK, RP11-503N18.5, TTLL5, H4C15, GSDMB, SPINK9, COMP, FBXL17, GSTO2, ZBTB8B, CYP3A5, RP5-994D16.11, RPS6KA5, U2AF1L4, PCDHB1, GRAMD4P3,
SULT1B1, TRIML2, DIP2C-AS1, TTC19, AC073065.3, HOXB13, ETFBKMT, KSR2, CIBAR1P2, SCN2B, AC109486.1, SLC4A5, RP11-484L7.1, PGBD4, TMEM212, AFG2A, MARVELD2, RPSAP48, ZNF835, BTBD9, MS4A2, GUSBP3, SYT14, CDC27P1, HAS2,
PDE10A, EFNA5, MC2R, TMTC3, AC156455.2, GABBR2, MCF2L2, MECOM, NPFFR1, PLA2R1, MTND1P23, PPIAL4G, PPM1K, GOLGA6L22, GOLGA6L6, CNOT7, UBE2D4, MGAT4C, RP11-814E24.1, NAV3, KCNJ6, MYLK3, LIPH, NEK5, PCSK5,
SLC30A7, PIGR, RP11-358L22.2, H2BC26, SENP5, AC009060.1, ADAM32, SLC9A4, COG8, HLA-V, DEPDC4, GPLD1, SRRM4, SLX4IP, ADAMTSL3, ANXA8L1, HERC2P5, ZNF527, HERC2P8, MROH7, PTPN14, DNASE1, DNAL1, TOGARAM2, RP11-290O12.1,
TRIM59, MINAR2, POTEC, CA5A, FGF12, RP11-629F19.1, CFAP74, CFAP54, IRAK1BP1, ZNF268, MIA2, TCF21, FSIP2, SCRG1, RASEF, ZNHIT1, ABCC9, GCNT3, RP11-113I24.1, ZNF26, HERC4, KCNE4, COL28A1, CTD-2521M24.4, ZBTB8A,
MRPS23, NRN1, ACVR2B, GALNT9, IGSF9, CCDC122, CMB9-22P13.1, AC008914.1, KPNA5, SMAD9, TMEM144, KCNB1, CYP2C9, WDPCP, FBXL18, METTL8, ALG14, LRRC74BNL, KLRD1, TMEM45A, FAM228B, RP11-578F21.4, FAM221A, TMPRSS4, HNRNPL,
LHX9, KDELR1, NOPCHAP1, RHD, ANKRD30B, ZDHHC15, HTN1, AL023875.1, STXBP3, GNAI3, METTL21A, FBXO15, CCDC170, DNAI4, CFAP69, ZNF70, CYP46A1, RNFT2, FGF13, RP11-154D6.2, GANC, GYG2P1, FFAR2, RILPL1, LMOD3,
SLC26A4, PIWIL3, NHERF2, RP11-492I2.1, FAM124A, ZNF829, CACNA1D, FAM241A, PTGR3, RP11-111M22.2, WDR31, CCDC169, TRMT9B, ZNF891, L2HGDH, CNNM2, VSIG10, AC008132.13, AP002962.1, FAM197Y8, MANSC1, OR8I1P, RP11-749H20.3, GLIPR1L2, RP11-56L13.4
